Set: MP_CORONARY_FISTULA
Species: Mus musculus
Database: MSigDB 2026.2.Mm, Mammalian Phenotype Ontology
Description: an abnormal communication between the terminus of a coronary artery, bypassing the myocardial capillary bed and entering either a chamber of the heart (coronary-cameral fistula) or any segment of the systemic or pulmonary circulation (coronary arteriovenous fistula)
Exact source: MP:0010476

Members (9):
- Dync2h1 (dynein cytoplasmic 2 heavy chain 1)
- Gpc3 (glypican 3)
- Megf8 (multiple EGF-like-domains 8)
- Nat8f5 (N-acetyltransferase 8 (GCN5-related) family member 5)
- Smarca4 (SWI/SNF related, matrix associated, actin dependent regulator of chromatin, subfamily a, member 4)
- Sufu (SUFU negative regulator of hedgehog signaling)
- Gja1 (gap junction protein, alpha 1)
- Dnaaf4 (dynein axonemal assembly factor 4)
- Hectd1 (HECT domain E3 ubiquitin protein ligase 1)
